flavonoid binding
Rattus norvegicus, Gene Ontology annotations

Binding to a flavonoid, a compound containing two or more aromatic rings, each bearing at least one aromatic hydroxyl and connected with a carbon bridge.

Identifier: GO:0097243
Parent terms: is a binding
Aspect: molecular function
Evidence codes: ISO sequence orthology; ISS sequence or structural similarity

Genes annotated directly (2):
- Ipmk (inositol polyphosphate multikinase): enables, ISO
- Ip6k2 (inositol hexakisphosphate kinase 2): enables, ISS; ISO
